Gene list: DNA-directed RNA polymerase II, holoenzyme
Species: Homo sapiens
Database: Enrichr library Jensen COMPARTMENTS
Set type: proteins located in a subcellular compartment
Resource: http://compartments.jensenlab.org/

Genes (95):
CCNH, CDC73, CDK7, CTDP1, CTR9, ERCC1, ERCC2, ERCC3, ERCC4, GTF2A1, GTF2A1L, GTF2A2, GTF2B, GTF2E1, GTF2E2, GTF2F1, GTF2F2, GTF2H1, GTF2H2, GTF2H3, GTF2H4, GTF2H5, INTS1, INTS10, INTS11,
INTS12, INTS2, INTS3, INTS4, INTS5, INTS6, INTS7, INTS8, INTS9, KAT2A, LEO1, MED10, MED14, MED18, MED31, MED4, MED6, MMS19, MNAT1, MYO6, PAF1, PEX2, POLR2A, POLR2B, POLR2C,
POLR2D, POLR2E, POLR2F, POLR2G, POLR2H, POLR2I, POLR2J, POLR2J2, POLR2J3, POLR2K, POLR2L, POLR2M, PPARGC1A, RECQL5, RPAP2, RPRD1A, RPRD1B, RPRD2, RTF1, SKIC8, TADA3, TAF1, TAF10, TAF11, TAF12,
TAF13, TAF1L, TAF2, TAF3, TAF4, TAF4B, TAF5, TAF5L, TAF6, TAF7, TAF7L, TAF8, TAF9, TAF9B, TBP, TBPL1, TCEA1, TRRAP, URI1, ZNF768
